Relations of Homo sapiens ELF2 in curated interaction databases, through Pathway Commons

ELF2 interacts with ACTR6 (IntAct/BioGRID) [PMID 35140242]; AJUBA (BioGRID) [PMID 33961781]; APEX1 (BioGRID) [PMID 34079125]; APP (BioGRID) [PMID 21832049]; AR (IntAct/BioGRID) [PMID 33640491]; ARID4A (IntAct/BioGRID) [PMID 35140242]; ARID4B (IntAct/BioGRID) [PMID 35140242]; ARL2BP (BioGRID) [PMID 33961781]; ASF1A (BioGRID) [PMID 34079125]; ASH2L (IntAct/BioGRID) [PMID 34079125, 35140242]; ASXL1 (IntAct/BioGRID) [PMID 35140242]; ASXL2 (IntAct/BioGRID) [PMID 35140242]; ATXN1 (IntAct/BioGRID) [PMID 35140242]; BANP (IntAct/BioGRID) [PMID 35140242]; BAP1 (IntAct/BioGRID) [PMID 20805357, 35140242]; BPTF (IntAct/BioGRID) [PMID 35140242]; BRD8 (IntAct/BioGRID) [PMID 35140242]; BRMS1 (IntAct/BioGRID) [PMID 35140242]; BRMS1L (IntAct/BioGRID) [PMID 35140242]; CALM1 (BioGRID) [PMID 33961781]; CALM2 (BioGRID) [PMID 33961781]; CALM3 (BioGRID) [PMID 33961781]; CBX3 (BioGRID) [PMID 34079125]; CCL1 (IntAct) [PMID 33179750]; CCT8L2 (BioGRID) [PMID 33961781].
ELF2 interacts with CDC5L (IntAct) [PMID 20467437]; CENPA (BioGRID) [PMID 34079125]; COIL (BioGRID) [PMID 34079125]; CTLA4 (BioGRID) [PMID 33961781]; CXXC1 (IntAct/BioGRID) [PMID 35140242]; DDA1 (BioGRID) [PMID 37689310]; DYNLT1 (BioGRID) [PMID 26638075]; E2F6 (IntAct/BioGRID) [PMID 35140242]; EHMT1 (IntAct/BioGRID) [PMID 35140242]; EHMT2 (IntAct/BioGRID) [PMID 35140242]; EIF2AK2 (HPRD) [PMID 17290288]; ELAVL1 (BioGRID) [PMID 19322201]; ELF1 (IntAct/BioGRID) [PMID 35140242]; ELF4 (IntAct/BioGRID) [PMID 35140242]; EMSY (IntAct/BioGRID) [PMID 35140242]; EP400 (IntAct/BioGRID) [PMID 35140242]; EPC1 (IntAct/BioGRID) [PMID 35140242]; ESR2 (BioGRID) [PMID 29509190]; FLOT1 (IntAct/BioGRID) [PMID 35140242]; FOXK1 (IntAct/BioGRID) [PMID 35140242]; GABPA (IntAct/BioGRID) [PMID 35140242]; GATAD1 (IntAct/BioGRID) [PMID 35140242]; GMEB2 (IntAct/BioGRID) [PMID 35140242]; H2BC10 (IntAct/BioGRID) [PMID 25281560, 34079125]; H2BC4 (IntAct/BioGRID) [PMID 25281560, 34079125].
ELF2 interacts with H2BC6 (IntAct/BioGRID) [PMID 25281560, 34079125]; H2BC7 (IntAct/BioGRID) [PMID 25281560, 34079125]; H2BC8 (IntAct/BioGRID) [PMID 25281560, 34079125]; H3-3A (BioGRID) [PMID 36089195]; H3-3B (BioGRID) [PMID 36089195]; H3C1 (IntAct/BioGRID) [PMID 25281560, 29568061, 36089195]; H3C10 (IntAct/BioGRID) [PMID 25281560, 29568061, 36089195]; H3C11 (IntAct/BioGRID) [PMID 25281560, 29568061, 36089195]; H3C12 (IntAct/BioGRID) [PMID 25281560, 29568061, 36089195]; H3C2 (IntAct/BioGRID) [PMID 25281560, 29568061, 36089195]; H3C3 (IntAct/BioGRID) [PMID 25281560, 29568061, 36089195]; H3C4 (IntAct/BioGRID) [PMID 25281560, 29568061, 36089195]; H3C6 (IntAct/BioGRID) [PMID 25281560, 29568061, 36089195]; H3C7 (IntAct/BioGRID) [PMID 25281560, 29568061, 36089195]; H3C8 (IntAct/BioGRID) [PMID 25281560, 29568061, 36089195]; H4C1 (BioGRID) [PMID 30804502]; H4C11 (BioGRID) [PMID 30804502]; H4C12 (BioGRID) [PMID 30804502]; H4C13 (BioGRID) [PMID 30804502]; H4C14 (BioGRID) [PMID 30804502]; H4C15 (BioGRID) [PMID 30804502]; H4C16 (BioGRID) [PMID 30804502]; H4C2 (BioGRID) [PMID 30804502]; H4C3 (BioGRID) [PMID 30804502]; H4C4 (BioGRID) [PMID 30804502].
ELF2 interacts with H4C5 (BioGRID) [PMID 30804502]; H4C6 (BioGRID) [PMID 30804502]; H4C8 (BioGRID) [PMID 30804502]; H4C9 (BioGRID) [PMID 30804502]; HCFC2 (IntAct/BioGRID) [PMID 35140242]; HIVEP1 (IntAct/BioGRID) [PMID 35140242]; HNF4A (IntAct/BioGRID) [PMID 35140242]; HSPA1A (BioGRID) [PMID 33961781]; HSPA1B (BioGRID) [PMID 33961781]; HSPA7 (BioGRID) [PMID 33961781]; HSPBP1 (IntAct/BioGRID) [PMID 26186194, 28514442, 33961781]; IKZF5 (IntAct/BioGRID) [PMID 28514442, 33961781]; IL18 (IntAct) [PMID 33179750]; IL23A (IntAct) [PMID 33179750]; IL36A (IntAct) [PMID 33179750]; ING1 (IntAct/BioGRID) [PMID 35140242]; ING2 (IntAct/BioGRID) [PMID 35140242]; INO80 (IntAct/BioGRID) [PMID 35140242]; KANSL1 (IntAct/BioGRID) [PMID 35140242]; KANSL2 (IntAct/BioGRID) [PMID 35140242]; KANSL3 (IntAct/BioGRID) [PMID 35140242]; KAT6A (BioGRID) [PMID 35140242]; KAT8 (IntAct/BioGRID) [PMID 35140242]; KDM5A (IntAct/BioGRID) [PMID 35140242]; KLF12 (IntAct/BioGRID) [PMID 35140242].
ELF2 interacts with KLF16 (IntAct/BioGRID) [PMID 35140242]; KLF3 (IntAct/BioGRID) [PMID 35140242]; KLF8 (IntAct/BioGRID) [PMID 35140242]; KMT2A (IntAct/BioGRID) [PMID 35140242]; KMT2B (IntAct/BioGRID) [PMID 35140242]; L3MBTL2 (IntAct/BioGRID) [PMID 35140242]; L3MBTL3 (IntAct/BioGRID) [PMID 35140242]; LGI1 (BioGRID) [PMID 33961781]; LHX2 (IntAct/BioGRID) [PMID 35140242]; LHX4 (IntAct/BioGRID) [PMID 35140242]; LIN54 (IntAct/BioGRID) [PMID 35140242]; LIN9 (IntAct/BioGRID) [PMID 35140242]; LMNA (IntAct/BioGRID) [PMID 29568061]; LMO2 (HPRD) [PMID 9001422]; MBTD1 (IntAct/BioGRID) [PMID 35140242]; MCRS1 (IntAct/BioGRID) [PMID 35140242]; MEF2C (IntAct/BioGRID) [PMID 35140242]; MGA (IntAct/BioGRID) [PMID 35140242]; MORF4L1 (IntAct/BioGRID) [PMID 35140242]; MYBL2 (IntAct/BioGRID) [PMID 35140242]; MYC (BioGRID) [PMID 30415952, 35013218]; MYCN (BioGRID) [PMID 35013218]; NAA40 (BioGRID) [PMID 33916271]; NFATC2IP (IntAct/BioGRID) [PMID 28514442, 33961781]; NFIA (IntAct/BioGRID) [PMID 35140242].
ELF2 interacts with NFIC (BioGRID) [PMID 35140242]; NFIX (IntAct/BioGRID) [PMID 35140242]; NFRKB (IntAct/BioGRID) [PMID 35140242]; NR2C1 (IntAct/BioGRID) [PMID 35140242]; NR2C2 (IntAct/BioGRID) [PMID 35140242]; NUP43 (BioGRID) [PMID 26912792]; PARP1 (BioGRID) [PMID 34079125]; PAX6 (IntAct/BioGRID) [PMID 35140242]; PHF12 (IntAct/BioGRID) [PMID 35140242]; PHF8 (IntAct/BioGRID) [PMID 35140242]; PML (BioGRID) [PMID 34795231]; POGZ (IntAct/BioGRID) [PMID 35140242]; POLR1G (BioGRID) [PMID 34079125]; POU2F1 (IntAct/BioGRID) [PMID 35140242]; PPP1R15A (IntAct) [PMID 29109149]; PRPS1 (IntAct/BioGRID) [PMID 26186194, 28514442, 33961781]; PRPS2 (BioGRID) [PMID 33961781]; PSMC3 (IntAct/BioGRID) [PMID 26186194, 28514442, 33961781]; PSME3 (IntAct/BioGRID) [PMID 26186194, 28514442, 33961781]; QKI (BioGRID) [PMID 33961781]; RBBP5 (IntAct/BioGRID) [PMID 35140242]; RUNX1 (IntAct/BioGRID/HPRD) [PMID 10207087, 14970218]; RYBP (IntAct) [PMID 34316702]; SAP130 (IntAct/BioGRID) [PMID 35140242]; SETD1A (IntAct/BioGRID) [PMID 31076518, 35140242].
ELF2 interacts with SIN3B (IntAct/BioGRID) [PMID 35140242]; SINHCAF (IntAct/BioGRID) [PMID 35140242]; SMC1A (IntAct/BioGRID) [PMID 35140242]; SOX2 (BioGRID) [PMID 28794006]; SP7 (IntAct/BioGRID) [PMID 35140242]; SPINT2 (IntAct/BioGRID) [PMID 26186194, 28514442, 33961781]; SRCAP (IntAct/BioGRID) [PMID 35140242]; SUDS3 (IntAct/BioGRID) [PMID 35140242]; TAF12 (IntAct/BioGRID) [PMID 35140242]; TAF2 (IntAct/BioGRID) [PMID 35140242]; TAF3 (IntAct/BioGRID) [PMID 35140242]; TAF5 (IntAct/BioGRID) [PMID 35140242]; TAF6 (IntAct/BioGRID) [PMID 35140242]; TBP (IntAct/BioGRID) [PMID 35140242]; TCTE1 (IntAct) [PMID 26638075]; TEAD1 (IntAct/BioGRID) [PMID 35140242]; TERF2IP (BioGRID) [PMID 34079125]; TLK2 (IntAct) [PMID 33323470]; TRIM25 (BioGRID) [PMID 29117863]; TRRAP (IntAct/BioGRID) [PMID 35140242]; VPS72 (IntAct/BioGRID) [PMID 35140242]; YY1 (IntAct/BioGRID) [PMID 35140242]; ZBTB32 (IntAct/BioGRID) [PMID 20211142]; ZBTB40 (IntAct/BioGRID) [PMID 35140242]; ZEB1 (IntAct/BioGRID) [PMID 35140242].
ELF2 interacts with ZFP91 (IntAct/BioGRID) [PMID 35140242]; ZHX2 (IntAct/BioGRID) [PMID 35140242]; ZNF131 (IntAct/BioGRID) [PMID 35140242]; ZNF143 (IntAct/BioGRID) [PMID 35140242]; ZNF148 (IntAct/BioGRID) [PMID 35140242]; ZNF281 (IntAct/BioGRID) [PMID 35140242]; ZNF330 (BioGRID) [PMID 34079125]; ZNF507 (IntAct/BioGRID) [PMID 35140242]; ZNF644 (IntAct/BioGRID) [PMID 35140242]; ZRANB1 (BioGRID) [PMID 35944360].